Ehrlichia chaffeensis str. Arkansas: curated Gene Ontology annotations
Source: UniProt-GOA
Evidence codes: EXP inferred from experiment; IDA direct assay; IMP mutant phenotype; IPI physical interaction; TAS traceable author statement

disulfide oxidoreductase activity (molecular function, GO:0015036)
- ECH_0293 (Thioredoxin domain-containing protein): enables, IMP PMID:11953415

nucleic acid binding (molecular function, GO:0003676)
- ECH_0039 (120 kDa immunodominant surface protein): enables, EXP PMID:29641592

protein binding (molecular function, GO:0005515)
- virB9-1 (Type IV secretion system protein VirB9): enables, IPI with UniProtKB:Q2GGX1 PMID:18952796
- ECH_0166 (Immunodominant surface protein gp47): enables, IPI with UniProtKB:P06241 PMID:19273555; enables, IPI with UniProtKB:P15814 PMID:19273555; enables, IPI with UniProtKB:P17706 PMID:19273555
- ECH_0497 (Type IV secretion system protein, VirB6 family): enables, IPI with UniProtKB:Q2GI58 PMID:18952796

cell outer membrane (cellular component, GO:0009279)
- omp-1M (Msp4/OMP-like domain-containing protein): located in, TAS PMID:11254561

outer membrane-bounded periplasmic space (cellular component, GO:0030288)
- ECH_0293: located in, IDA PMID:11953415

protein secretion by the type IV secretion system (biological process, GO:0030255)
- virD4 (Type IV secretion system protein VirD4): involved in, TAS PMID:11895979

symbiont-mediated generation of symbiont replication vacuole (biological process, GO:0141213)
- ECH_0767 (Uncharacterized protein): involved in, EXP PMID:30181274

symbiont-mediated perturbation of host Rab small GTPase signal transduction (biological process, GO:0141127)
- ECH_0767: involved in, EXP PMID:30181274
